Curated Gene Ontology annotations of one organism
Evidence codes: EXP inferred from experiment

homoserine O-acetyltransferase activity (molecular function, GO:0004414)
- metXA (Homoserine O-acetyltransferase): enables, EXP PMID:28581482

Organism: Psychroflexus torquis ATCC 700755
